Organism: Mus musculus
Source: PathWhiz, Enrichment Map gene sets
Note: members projected from human orthologs

Genes (4):
- Ak2 (adenylate kinase 2)
- Nme1 (NME/NM23 nucleoside diphosphate kinase 1)
- Nme2 (NME/NM23 nucleoside diphosphate kinase 2)
- Ak1 (adenylate kinase 1)

Pathway: Adefovir Dipivoxil Metabolism Pathway
Identifier: PW000605
